Organism: Homo sapiens
Source: miEAA, NPInter mature

microRNAs (22):
hsa-miR-449a, hsa-miR-1298-5p, hsa-miR-151b, hsa-miR-34c-5p, hsa-miR-219a-5p, hsa-miR-362-5p, hsa-miR-139-3p, hsa-miR-3129-5p, hsa-miR-384, hsa-miR-196b-3p, hsa-miR-199b-5p, hsa-miR-34a-3p, hsa-miR-410-3p, hsa-miR-138-2-3p, hsa-miR-382-5p, hsa-miR-151a-3p, hsa-miR-338-3p, hsa-miR-329-3p, hsa-miR-199a-5p, hsa-miR-449b-3p, hsa-miR-340-5p, hsa-miR-582-3p

microRNA set: CLK3
